# BRUCINE

Organism: Homo sapiens
Source: Probes & Drugs

Targets (6):
- TAS2R10 (taste 2 receptor member 10): cellular pActivity 4.22
- CHRM5 (cholinergic receptor muscarinic 5): allosteric modulator
- CHRM2 (cholinergic receptor muscarinic 2): allosteric modulator; biochemical pActivity 4.3
- CHRM4 (cholinergic receptor muscarinic 4): allosteric modulator; biochemical pActivity 5.35
- CHRM3 (cholinergic receptor muscarinic 3): allosteric modulator; biochemical pActivity 4.0
- CHRM1 (cholinergic receptor muscarinic 1): neutral, allosteric modulator; biochemical pActivity 4.5; cellular pActivity 4.35
